Organism: Mus musculus
Source: Alliance of Genome Resources curated wild-type expression
Aspect: anatomical structure

Genes expressed here (2):
- Fgf15 (fibroblast growth factor 15): (TS28, RNA in situ) PMID:33883213
- Lmo4 (LIM domain only 4): (TS28, RNA in situ) PMID:10512198

Structure: perifornical nucleus
Identifier: EMAPA:37716
Parent terms: part of hypothalamus lateral zone
